Gene list: ubiquitin-like protein conjugating enzyme activity (GO:0061650)
Species: Caenorhabditis elegans
Database: WormEnrichr library GO Molecular Function 2018
Set type: genes annotated to a Gene Ontology molecular function

Genes (26):
C28G1.10 etc-1 let-70 oxi-1 ubc-1 ubc-12 ubc-13 ubc-14 ubc-16 ubc-17 ubc-18 ubc-19 ubc-20 ubc-21 ubc-22 ubc-24 ubc-25 ubc-26 ubc-3 ubc-6 ubc-7 ubc-8 ubc-9 uev-1 uev-2
wwp-1
